auxin influx transmembrane transporter activity
Arabidopsis thaliana, Gene Ontology annotations

Enables the transfer of auxin, from one side of a membrane to the other, into a cell.

Identifier: GO:0010328
Parent terms: is a auxin transmembrane transporter activity
Aspect: molecular function
Evidence codes: IBA biological aspect of ancestor; IDA direct assay

Genes annotated directly (6):
- ABCB1 (ATP binding cassette subfamily B1): enables, IDA PMID:23147222
- ABCB21 (P-glycoprotein 21): enables, IDA PMID:23147222
- ABCB4 (ATP binding cassette subfamily B4): enables, IDA PMID:23147222
- AUX1 (Transmembrane amino acid transporter family protein): enables, IDA PMID:16677815; IBA
- LAX1 (uncharacterized protein): enables, IDA PMID:22773749
- LAX3 (uncharacterized protein): enables, IDA PMID:18622388; IDA PMID:22773749
